Organism: Rattus norvegicus
Source: Gene Ontology annotations
Aspect: biological process
Evidence codes: IEP expression pattern

Genes annotated directly (1):
- Ager (advanced glycosylation end product-specific receptor): involved in, IEP PMID:22476978

Further genes annotated to more specific terms (1):
Eif4a3

GO term: response to selenite ion
Any process that results in a change in state or activity of a cell or an organism (in terms of movement, secretion, enzyme production, gene expression, etc.) as a result of a selenite ion stimulus.
Identifier: GO:0072714
Parent terms: is a response to oxygen-containing compound
Child terms with annotated genes: cellular response to selenite ion (1)
